# TIM22 mitochondrial import inner membrane insertion complex

Organism: Rattus norvegicus
Source: Gene Ontology annotations
Aspect: cellular component
Evidence codes: IBA biological aspect of ancestor; IEA electronic annotation; ISO sequence orthology; ISS sequence or structural similarity

A multi-subunit complex embedded in the mitochondrial inner membrane that mediates the inner membrane insertion of multi-transmembrane spanning proteins that contain internal targeting elements. In yeast cells, TIM22 is a 300-kDa complex, consisting of four membrane integral subunits, Tim22, Tim54, Tim18 and Sdh3, and a peripheral chaperone complex consisting of the small TIM proteins, Tim9-Tim10-Tim12.

Genes annotated directly (6):
- Agk (acylglycerol kinase): part of, ISO
- Timm10 (translocase of inner mitochondrial membrane 10): part of, IBA; IEA; ISO
- Timm10b (translocase of inner mitochondrial membrane 10B): part of, ISS; ISO
- Timm22 (translocase of inner mitochondrial membrane 22): part of, IEA; ISS; IBA; ISO
- Timm29 (translocase of inner mitochondrial membrane 29): part of, IEA; ISO
- Timm9 (translocase of inner mitochondrial membrane 9): part of, IEA; ISO

Identifier: GO:0042721
Synonyms: mitochondrial inner membrane protein insertion complex; Tim22 complex
Parent terms: is a inner mitochondrial membrane protein complex
